Organism: Homo sapiens
Source: Blood transcription modules (Li and others, 2014)

Genes (16):
- AGXT2 (alanine--glyoxylate aminotransferase 2)
- ALPK2 (alpha kinase 2)
- BBOX1 (gamma-butyrobetaine hydroxylase 1)
- CUBN (cubilin)
- DGCR5 (DiGeorge syndrome critical region gene 5)
- ENPEP (glutamyl aminopeptidase)
- GAL3ST1 (galactose-3-O-sulfotransferase 1)
- GALNT14 (polypeptide N-acetylgalactosaminyltransferase 14)
- LOC100130232
- LRP2 (LDL receptor related protein 2)
- NAT8 /// NAT8B
- NHLH2 (nescient helix-loop-helix 2)
- PAX2 (paired box 2)
- SEMA5B (semaphorin 5B)
- SLC17A3 (solute carrier family 17 member 3)
- SLC6A13 (solute carrier family 6 member 13)

Module: enriched in plasma membrane proteins (I) (M135.0)
